Organism: Bos taurus
Source: Gene Ontology annotations
Aspect: molecular function
Evidence codes: IEA electronic annotation; ISS sequence or structural similarity

Genes annotated directly (1):
- GLUD1 (glutamate dehydrogenase 1): enables, ISS; IEA

GO term: L-glutamate dehydrogenase (NADP+) activity
Catalysis of the reaction: L-glutamate + NADP+ + H2O = 2-oxoglutarate + NH4+ + NADPH + H+.
Identifier: GO:0004354
Parent terms: is a L-glutamate dehydrogenase [NAD(P)+] activity
